positive regulation of nitrogen compound metabolic process
Homo sapiens, Harmonizome dataset GO Biological Process Annotations

Any process that activates or increases the frequency, rate or extent of the chemical reactions and pathways involving nitrogen or nitrogenous compounds. (Gene Ontology, GO_0051173)

Link: http://amigo.geneontology.org/amigo/term/GO:0051173
Set type: biological process
Association: gene-biological process associations from curated gene annotations
Measurement: association by literature curation

Genes (1657):
UNC119, FOXJ2, TFAP2D, PDIA5, LRP6, CHURC1-FNTB, APP, PRKDC, HOXA7, HEY1, FOXI1, PROX1, CNBP, THOC5, RLF, HDAC1, AKNA, FGF1, AFF1, P2RX4, MC3R, PSMD9, UTF1, ANKAR, NOD2,
GSAP, ACVR1B, SOX18, OGA, HMGB2, TAAR8, CHRM3, SNAI1, SMARCD3, CTC1, AXIN1, CHRM2, HPN, AHR, SERPINF2, PPRC1, KDM8, FZD5, LMNA, PDCD10, RNF168, NKX3-1, PLA2G1B, INSL3, SIX2,
NR2E1, DLX5, PPARD, SBNO2, HNRNPD, F2R, ZNF326, NOG, TAF1, ESRRB, TICAM1, ARL2BP, VIPR2, HOXA10, FBXW11, BLOC1S2, MYF6, MAPK9, NANOS1, NAA15, TNFRSF1A, PDGFA, IL12A, IFNA2, BMPR1A,
HHEX, CREB1, ITGA5, KLF4, CD40, HSP90AB1, ZNF148, HOXD10, FOS, NFATC4, VSX2, NPAS3, EPCAM, RAMP2, ADORA2B, RET, DRD5, ABRA, MAP2K5, GREM1, PARM1, CYTL1, MYB, SERTAD3, LDB2,
NKX6-1, AVPR2, TBX20, NEUROD1, CDK5RAP2, OGT, NCK1, CACYBP, E2F1, SUPV3L1, TERF2IP, ETV1, CHD8, HMGN5, IRAK1, PDX1, MZF1, INSIG1, PADI2, ASF1A, IFNG, ACR, MRTFA, IKBKG, SRY,
TPP1, PCNA, NRIP1, TOX3, EGR1, TRIAP1, TESC, AKIRIN2, UHRF1, ICE2, SOX8, ZXDC, NKX2-1, PITX3, PID1, TIMP2, MORF4L2, TAF1L, GDF7, BARX2, THRB, DDX3X, GAS6, SNW1, ARID3C,
CD74, SERTAD1, PRPF19, ZKSCAN3, ETS1, SERP1, ZP3, HRH3, NCBP2, MEIS3, WDR5, IL2, MSX1, BMP6, RICTOR, CBFB, CEBPD, SREBF1, FBXW7, PREB, TCF21, BMP3, NTRK3, CCNA2, MLLT11,
MAP2K3, EBF1, ING2, CHD6, FGF23, KLF5, GSX1, WIPI1, ZNF268, BCL2L12, ALYREF, IFNA17, NR6A1, ARRB1, HRH4, GHRHR, TATDN2, SKIC8, SREBF2, OTX1, KAT2A, CITED2, HOXC11, WNT10B, ILF3,
MEOX1, CITED1, GLI1, RBM20, PPARG, LDB1, TGFBR1, TLR2, ID4, CDC42, NEUROG3, ID2, GSK3A, FGF7, ARMCX3, ANGPT1, RGCC, TBX3, IRF2, INO80, SOX12, TNF, ERBB3, EFNA1, BMP4,
BAG4, FOXK2, CLOCK, ETV2, NFIX, NOS1, CDK2, RAF1, FEV, UBB, ZFP64, ERBB4, SOST, SOX5, GRHL2, INHBA, PLCB1, HNF4G, TRIP4, IFNA8, NOTCH1, IL33, TNKS, NHLH1, NR2F1,
CCK, PCID2, CD3D, RBL1, GTF2A2, SHC1, PAK2, HOXA5, SERPINE1, ADRA2A, UTP15, HSF4, ZNF639, OSTN, SYK, ERN1, NKX2-2, BMP10, PRKCA, PCBD2, BRPF1, WNT4, NFYB, MED6, DLL1,
TNNI2, PRKN, VEGFC, BSX, FGFR4, CCNH, SCX, ATOH1, SALL1, AGO1, SATB2, PDGFRB, BAMBI, SOD2, OSR2, TFE3, GTF2H1, PTH, GLI2, MYDGF, ASH1L, CAP1, CRTC2, MYOD1, SRPRB,
IL15, DDAH1, TADA3, MEF2A, DNM2, OBI1, ADCYAP1R1, ARNT2, P2RY1, TNFSF4, DRD1, BMAL2, LPIN1, RAX, PPARGC1B, NR1H4, IL26, AGT, SMAD7, HAND1, YAF2, BABAM1, AKAP9, FOXN4, TINF2,
MRAP2, TNFSF11, HNRNPAB, HEY2, ETV5, EVX1, DDX41, ELK1, NFIA, HYOU1, TBX5, ACSL3, PPARA, GNL3, CKAP2, HIPK2, SMAD9, MNAT1, MTNR1A, IL12B, EDNRA, GHRL, IRF8, ZXDA, MED10,
NOTCH4, XBP1, CDK9, ZFPM1, MAS1, KAT5, STAT5B, SEC31A, ABLIM1, ANKRD1, TGFA, SOX10, TRIM16, LPIN2, TFDP1, RXRG, SKAP1, NFIB, PROP1, FOXA1, ASH2L, RXRA, MEF2D, ASNS, SOX7,
PRDM9, AKT1, FGF4, CEBPZ, PAX2, SPRY2, NANOS3, PFN2, SETX, CHURC1, AATF, ADM, TXN, MED14, RTRAF, ASS1, RPS6KA4, NR5A2, IL23R, MEIS2, ITGA8, GSK3B, ARNT, ATAD2, ATXN7L3,
NCOA7, H2AX, MSGN1, MAOB, FUBP1, CRX, MED17, CD36, BABAM2, E2F7, EAF2, POU3F3, SPEN, LEF1, POU4F2, PHF8, ZBTB38, TP63, ABHD14B, RAC1, PIAS2, HMBOX1, OSM, GOSR2, SMARCB1,
ONECUT1, BRD4, DDN, IGF1, AKAP5, GABPB1, CAMKK2, HTR4, GATA4, GFPT1, IRF7, THRAP3, KDELR3, MYRF, ITGB1, CTDP1, RIPK1, IFNA14, CDX1, GRIP1, MEOX2, FLCN, ANKRD49, ADCYAP1, EN1,
NUCLEOLIN, CDON, TGFB1, EYA1, NCK2, GNAL, SLC30A9, BMP2, INPP5K, STK11, PAK3, ZNF711, TWIST1, TMEM161A, HNF1A, ETS2, PRKD1, ERBB2, CHRM4, CBFA2T2, MOSPD1, MAML3, CAP2, WBP2, CCDC62,
MEIS1, SOX15, MAPRE3, RBMXL1, DDX17, CXXC1, MAFB, WNT3A, JUNB, EIF2A, DAB2, PLAGL2, HDGFL1, KDM7A, ELF1, TEK, VHL, ESRRA, INSIG2, RAD51, CD4, RNF14, MDFIC, SETD3, APLF,
AIF1, TERT, CARF, EGF, PIK3CA, SP100, ABI1, GDF6, CITED4, NCOA1, SSRP1, ZBTB16, ATF2, MAML1, LCK, GATA1, ASXL1, STAT4, ABRAXAS1, UBTF, IKZF2, HEXB, KPNA6, TAF8, PKD1,
TOPORS, OPRD1, CAMTA2, ABLIM2, ATF7IP, NFE2L2, IL1A, TBX19, SOX9, SNCA, ACVR1, REST, WWOX, CAPRIN2, TP53INP2, HGF, NFYA, HJV, HDGF, SERTAD2, TBP, RFX4, NPAS4, NDP, IL6,
AHRR, PPM1A, HNRNPLL, EIF2S1, IFNB1, PKNOX1, ADORA2A, DDX39B, POLR2F, MITF, ESRRG, RXFP2, GLIS2, CTF1, PCBD1, SENP2, FGF10, F2RL1, MYC, GPER1, BMP15, HIVEP3, BRD7, BPTF, BLM,
IRF2BPL, ZIC1, NAP1L2, ZNF281, BHLHA15, POLR2K, SUPT5H, ATF1, FAM170A, MBTPS1, GRIN1, NR3C1, FOXP3, TSPYL2, CTBP2, RPRD1B, CTNNB1, SIX4, NR2E3, CRIPTO, TAF7, MC2R, SUPT6H, PLK1, NFATC3,
ELF2, IL31RA, MAPK7, APOBEC1, EDF1, EPAS1, ROR2, HELT, PLAG1, MGMT, ISL1, CUX1, MEN1, LUM, HRAS, TET3, SP1, LHX2, IFNE, PBX2, GPR161, HES5, SS18L1, ING5, ARID3A,
MRTFB, PTPN1, HAX1, LMO4, MAZ, IL13, KMT2D, CCNT1, ATF6B, IFNA6, FOXJ1, PAXBP1, AGO2, POLR2E, ASXL2, KAT6B, AGRN, SENP1, NELFE, IFNK, ZEB2, CNOT8, PPP2R5B, PTK2B, CGA,
NTRK2, ARRB2, EOMES, HOXA2, RFC1, GLIS3, SMAD5, TP73, MAD2L2, NFATC2, TSHR, HES1, WIZ, GCG, GTF2F2, ETV6, CRHR1, USF2, PHF2, RB1, RFXAP, MAPK1, NFKB2, SP3, GABPB2,
APOE, STN1, KLHDC3, OSR1, RORA, TBR1, FEZF1, POU1F1, GATA2, TGFB3, SIRT1, TERF2, TNFAIP1, RARB, RFXANK, STOML2, PPP1R12A, MED21, TFAP2E, PTGES2, POU5F1, GALR2, ARID5A, EXOSC3, LRRTM3,
ACE, IFNA16, KDM5A, GABPA, GUCY1A1, WNT6, PPP3R1, FOXO1, ZMIZ2, NEK4, JAG1, ADIPOQ, AHI1, FOXF2, MAP3K2, SRPRA, NFAT5, MYBL1, H2AZ1, PRKCD, PLAGL1, NANOG, CNOT7, CHRM5, TREM2,
E2F8, NPM2, TP53, NR2C2, CREB3L4, TCF4, DLX2, HPRT1, NPAT, HNF1B, GPR65, NCOA6, IL25, ZEB1, MECP2, CRLF1, ALX4, CREB3L3, NELFCD, MESP1, ITGB2, ZNF287, NR1D1, MYOG, RUVBL2,
TFEB, PRDM16, WNT2, IGFBP1, RPS6KA1, RNF10, CALCRL, GH1, PAXIP1, CREM, WRAP53, SSBP3, CTR9, HOXB4, TARDBP, MC5R, ZNF516, CAMK1, BRAF, BAK1, MC4R, CREBL2, IL10, TBXT, NCOA2,
ELOB, POU4F3, GATA5, ACADVL, DNAJB11, NELFB, ELOC, ADORA1, BAZ1B, TXK, SFRP1, SMARCA4, ZMIZ1, COL1A1, NIF3L1, PRKAG2, ADIRF, EREG, SEMA4D, ATP2B4, ZBED3, HINFP, SMAD2, NOS3, IL17A,
CENPK, TAL1, RNF8, CEMIP, PKD2, FOSL1, ATAD2B, MRPL12, LHX5, FHL5, KITLG, PBX4, FOXA3, DNAJC2, PDGFC, ARHGEF11, PRPF6, CDK5RAP3, CNTF, CAB39, GLIS1, ZNF292, RORC, GUCA2A, RNASEL,
BCL9, CDK8, SFRP2, PAX5, DDIT3, DAB2IP, MUC1, MC1R, CDC7, LMX1B, VGLL2, LATS1, KAT6A, AICDA, CHD1, PLA2G6, MAP2K4, HYAL2, TFAP2C, SOX17, ETV4, HSF2, HMGB1, SALL4, CSRNP1,
KAT8, CDC73, WNT11, CEBPA, TOP2A, AGTR2, DMRTC2, TET2, NR4A3, SAFB, ERCC2, PHB1, HAS3, DRD3, RBPJL, RXRB, SIX6, RELB, LYL1, NPNT, MLLT10, SHOX2, LRP5, PARP1, TNRC6C,
TRIM28, CD3E, NCOA3, CALCR, SRF, ZPR1, CALCA, CHP2, PABPC1, CCNT2, FGFR3, DOCK7, MTF1, LRP8, PLPP3, NR1H3, RARG, GALR3, CSF1R, SRC, PIAS1, NHLH2, STAT6, GPR3, NAT14,
RIGI, ATRX, FNIP2, ABCA1, BCAS3, JADE1, GUCA1B, HOXC13, PATZ1, IKBKB, MED1, POLR2G, SOX4, AGXT2, TAAR6, CD86, ARFGAP1, EXTL3, RBMX, CDK7, NRF1, SP7, WWTR1, CEBPB, DBF4B,
TFAP2B, FCER1A, PTGS2, CAND1, REL, IFNA7, EN2, PIK3R2, CRH, GLMP, FSHR, LHX1, NOL11, RFX6, MKX, TLR5, ZNF423, SMAD4, SSR1, ELF4, BRDT, GPR21, SLC40A1, DVL2, MYBL2,
HSP90B1, GTF2H4, KCTD13, LEO1, SPI1, SMARCC2, NUFIP1, OVOL2, PRKD2, RNF111, MIF, KLF2, DICER1, KLF12, BCL11B, TCF7L1, SNAI2, RBM22, INS, GPR37, ZC3HAV1, MED30, CDX2, FOXD1, IGF1R,
PAK1, STK16, ZNF746, RUNDC3A, MBTPS2, TGFB1I1, WNT5A, TRERF1, ABL1, MTOR, NFATC2IP, BRCA2, LMO1, GUCA1C, GPBP1L1, MAMSTR, NEUROD2, MED24, HRH1, HAND2, ADRB1, HIF1A, S1PR1, PF4, CALCOCO1,
IL17F, RTF1, CCNC, HOXA13, HPX, UBA52, PHIP, POLR2C, GDNF, NEUROD6, TLR3, PRMT2, JUN, TCF12, NR1I3, PAX6, CAMK4, IL6R, HTR2A, FZD1, NCOA4, ADCY7, ILF2, RAI1, CSF3,
SUPT3H, RGMB, SMARCC1, CDKN2B, RSF1, RHOG, CCNB1, SPIDR, HOXA1, PAOX, EDEM1, DEAF1, TAF15, MET, NPAS2, CAPN3, ITGB1BP1, KDM6B, BEX1, PARP3, CEBPG, ELL3, TBX1, MYOCD, RRN3,
TNRC6B, NEUROG2, LYN, CAND2, ZNF496, NOS1AP, ZNF462, ARID1A, YIF1A, UBE3A, ELF5, RBM15, WFS1, COMT, SOX6, FOXC2, IL23A, ELOA, TP53BP1, CDKN1C, PSEN1, MED25, DRD4, HBB, KMT2B,
ATMIN, TFAP4, PLAC8, NEURL1, CDH13, MTA2, FZD7, TBX6, CREB5, ONECUT3, SMARCA1, MT3, YAP1, STAT3, POLR2D, CD44, LIF, RASL11A, TRAF6, IFNA4, MAML2, UBE2V2, NR1D2, SETSIP, ADD1,
HOXD8, ACVRL1, HOXA11, CSRP3, PAX9, PITX1, HERPUD1, CTCF, ZBTB17, DLX3, IRF4, CELF3, CSF2, DVL1, SLC11A1, SRCIN1, FOXD3, BCAR3, CHUK, NKX2-5, VAPB, IL11, RNF187, RARA, RAPGEF3,
SEC14L2, POU2F1, HOXB1, NAA16, IGF2, CREB3L2, LILRB1, TAF4, FZD2, PTGIR, PICALM, KLF15, IFNA21, PPP3CB, FOXO3, MYO6, UBE2B, PARK7, MAP2K1, ADRB2, THOC1, CREB3, HDAC2, ATF6, NUDT16,
RELA, GATA6, HDAC4, USP21, EBF3, NTF3, NAMPT, MYCN, CD28, TAF11, SNRNP70, GCM1, WNT7A, MED13, TNFSF8, CXCL9, FNIP1, NOS2, NLRC5, ADRA2C, PSMC5, NPR1, HOXB5, ZSCAN21, DDX5,
DDX11, GUCA1A, PFN1, IKZF4, ADAM17, TNK2, CDK1, CUL7, POU2F2, HSPA5, DVL3, MECOM, HMGA1, IL5, GUCA2B, ATXN7, SLC9A1, FADD, TNIP2, MICAL2, CEP290, CD80, IKZF1, FLI1, CTCFL,
FOXM1, NR2F2, CALR, PAX7, PAX1, THRA, GLP1R, HOXD13, TNIP1, EPO, STAT5A, DCAF6, APBB1, DHX33, ZFP36, BMAL1, ADRB3, ILK, PITX2, RPS27A, SCAP, TCEA1, POU3F1, COPS5, GPBP1,
SPDEF, DAZAP1, ZNF750, YBX1, HDAC3, PHOX2B, IL24, NR4A1, NEUROG1, ARID1B, BARHL2, GATA3, SUPT16H, SIX1, TNFRSF14, UCN, MED4, KLF1, JAK2, MLST8, LEP, AAMDC, KMT2E, NFKBIA, NR5A1,
RPS6KA5, POU2F3, JUP, PHOX2A, POU3F2, SKI, HOXD9, CCL5, RBPJ, AVP, ARAF, TNKS2, FOXH1, FGF2, NKX2-8, EHD4, PARP16, CSPG4, DNAJB9, UIMC1, PIM2, PNPT1, GTPBP1, POU4F1, MED12,
SS18, BCL3, LMNTD2, VEGFA, POLR2I, MYF5, IFNL1, FHL2, RLN2, BCL9L, TEAD2, MSTN, MRAP, MAGED1, CD38, TASP1, AR, SUB1, HNRNPK, PLSCR1, PUS1, IL4, KIT, NODAL, VDR,
TLN1, EBF2, GTF2F1, TFB2M, TFAP2A, MED16, IGBP1, PELP1, SMARCAD1, SOX11, TP53INP1, FOXE1, PPP1R15A, FOXK1, TBX21, BAX, DDAH2, RCVRN, GUCY1A2, NANOS2, RFX3, STING1, SHH, CD81, POLR2B,
RNF20, SIN3A, APEX1, HDAC5, PTHLH, MCF2L, IFNW1, CXCL10, ESR1, ARHGEF2, BTG2, FHOD1, CNOT1, SMARCD1, GHR, CRTC3, CEBPE, TBL1XR1, ITGA6, DNA2, SIRT7, CXCL8, IL1B, FOXL2, FEZF2,
TSC2, CXCL11, ZIC2, CLU, MAF, CREBBP, MLXIPL, IRF5, TFDP2, YEATS4, NF1, TAF2, FUBP3, IFT74, TOB1, DMRT1, POLR2J, ADRA2B, YWHAH, USP16, CHRM1, ITGB3, RNF4, LPIN3, TEF,
ACD, VIP, LHX3, TENM1, ATXN1, FOXO4, ALX1, ZFAT, HRH2, PAX8, ENY2, PTF1A, ATP6V0D1, ZFPM2, EGR2, NR4A2, POLR2L, IL6ST, IL20, CCN1, ZC3H8, TAAR5, KMT2A, E2F3, AFAP1L2,
TCF3, SMAD3, DCTN1, MED12L, HEATR1, RNF6, CHI3L1, NIPBL, CHEK1, VTN, SETMAR, ATF4, RUNX2, FLT3, ARF4, EDN1, SMYD3, ELF3, PPP3CA, HES3, SOX2, NOBOX, GHRH, POMC, SLC39A5,
NOX4, RUNX1, WNT1, SPAG8, WNK3, ATF3, HEYL, CCL2, BCL2, POLR2A, BMP5, USF1, RIPK2, PER1, JUND, TBK1, DYRK1B, BRCC3, EPC1, ADORA3, GRHL3, ZFP36L2, P2RY11, KLF6, MYSM1,
NFE2L1, GTF2H3, TEAD3, PHF5A, EYA3, TBL1X, EP300, GAL, PDIA6, IRF1, RPS6KA3, IFI16, PYGO1, ASCL1, LACRT, CREB3L1, KAT2B, RELN, ING1, SUPT4H1, HSPA8, SOHLH1, MEF2C, SMAD1, BMP7,
EIF2AK3, KLF13, PGR, BCL10, ZNF384, TCF7L2, ERCC3, IL3, CAV1, CTDSP2, ZIC3, CRTC1, PBX1, THBS4, CHEK2, TFAM, PDGFRA, CSRNP2, CAVIN4, HNF4A, GALR1, CDH1, HMGN1, RHOQ, GRHL1,
LMO2, HMGA2, FOXA2, TNFSF13, PSRC1, NKX2-3, ATF5, ICE1, RACK1, PDGFB, CELA1, KLF7, RAMP1, BCLAF1, CDX4, NFATC1, FSTL3, ABLIM3, DHX36, HSF1, E2F5, MDK, GIPR, IL21, NFIC,
LHCGR, RPTOR, HELZ2, BRCA1, NELFA, U2AF2, NTRK1, FSHB, NR1H2, DRD2, DOK7, CD24, CPEB3, HOXB9, FZD4, RAN, SF3B4, MAVS, INSR, CRLF3, BDNF, HMX2, SPIC, IFNA10, TLX1,
TLR4, ELK3, PTX3, ELL, BACH1, JAK3, TLR9, EPGN, FOXC1, KDM3A, ANGPT4, SMARCA2, PRKCG, AIRE, GLI3, TET1, PINK1, NRL, FGFR2, UBC, NSD1, CCNE1, NSD2, NFE2, TRA2B,
MTF2, GPRC5B, FOXF1, NR1I2, NPPC, IL18, MMS19, PAX3, TTC5, BARHL1, DNAJC3, SIX3, NCBP1, TAAR2, HCFC1, EFNA5, AKAP12, MCIDAS, KDM1A, XRCC6, LBH, OTX2, NFKB1, ZNF398, MAPK3,
ARID4B, TRIM24, NRP1, SYVN1, PIK3R1, WT1, DBP, RREB1, TCEA2, SIRT2, IHH, EHF, WAC, TAF9, SMO, FKBP14, GDF2, CBFA2T3, MIXL1, CELF4, NFYC, CASK, E2F4, HSP90AA1, STAT1,
USP22, ICAM1, ONECUT2, TPR, POT1, TAAR1, CSRNP3, ZFP90, BTRC, MAFA, IFNA5, AREG, ERCC6, ARID3B, CIITA, UBE2N, EGFR, PPARGC1A, CLCF1, FZD8, LGR4, SQSTM1, LRRK1, EAPP, ARID4A,
NUP62, POLR2H, MESP2, IRF6, MAPK14, GPR52, PAF1
